Gene set: DG(15:0/0:0/18:3n3)
Species: Homo sapiens
Database: Harmonizome dataset HMDB Metabolites of Enzymes
Link: http://www.hmdb.ca/metabolites/HMDB56003
Set type: metabolite
Association: protein-metabolite associations by manual literature curation
Measurement: association by literature curation

Genes (108):
PNPLA2, LIPE, PNLIPRP1, PRKCQ, TRPC7, PRKD3, DGAT2L6, PLCH1, PRKCG, MYO9B, DGKK, CHPT1, CDS2, RASSF1, AGK, CEL, TRPC3, SGMS1, LIPC, PNLIPRP3, ARAF, DGKE, RASGRP4, ARHGAP29, DGKI,
PNPLA3, DGAT2, PLCB3, MOGAT2, KSR1, KSR2, PLEKHM3, DGKQ, ROCK1, PRKCI, PRKCE, PITPNM1, PLCD4, LPL, PRKCA, GAL3ST1, PRKCD, PLCH2, MOGAT3, DEF8, DGKH, CDC42BPG, DGKA, STAC3, UNC13B,
PLEKHM1, GMIP, DGKD, CDS1, ROCK2, PNLIPRP2, DGKB, ARHGEF2, PRKCB, PLCD1, DGKG, PLPP3, RAPGEF2, PLPP1, ARHGEF28, MOGAT1, TNS2, TRPC6, AKAP13, CDC42BPA, CIT, DAGLB, PLCG1, CDIPT, AWAT1,
AWAT2, CDC42BPB, PLCB2, PLPP2, PRKCH, PLCB1, RASGRP2, VAV3, PGS1, PLCZ1, PLCB4, UNC13A, RASGRP1, DGAT1, SGMS2, RAF1, PNPLA4, PLCG2, VAV2, SLC27A1, BRAF, PLCD3, LIPF, UNC13C, ARHGAP45,
PRKCZ, PRKD1, DAGLA, PRKD2, PLCE1, PNLIP, PCYT1A, LIPG
